Organism: Homo sapiens
Source: miEAA, GO Annotations indirect mature

microRNAs (97):
- hsa-miR-6799-5p
- hsa-miR-6516-5p
- hsa-miR-130b-5p
- hsa-miR-30c-2-3p
- hsa-miR-3913-5p
- hsa-miR-539-5p
- hsa-miR-27a-3p
- hsa-miR-18b-5p
- hsa-miR-98-5p
- hsa-miR-576-5p
- hsa-miR-3689d
- hsa-miR-26b-5p
- hsa-miR-377-5p
- hsa-miR-324-5p
- hsa-miR-133a-3p
- hsa-miR-7977
- hsa-miR-4753-3p
- hsa-miR-567
- hsa-miR-4649-3p
- hsa-miR-26a-5p
- hsa-miR-130b-3p
- hsa-miR-3689c
- hsa-miR-6780a-5p
- hsa-miR-5011-5p
- hsa-miR-1305
- hsa-miR-6514-3p
- hsa-miR-6847-3p
- hsa-miR-190b-5p
- hsa-miR-128-3p
- hsa-miR-7156-5p
- hsa-miR-505-3p
- hsa-miR-6513-5p
- hsa-miR-6880-5p
- hsa-miR-3197
- hsa-miR-6086
- hsa-miR-421
- hsa-miR-7106-5p
- hsa-miR-6134
- hsa-miR-887-5p
- hsa-miR-6788-5p
- hsa-miR-665
- hsa-miR-223-5p
- hsa-miR-7160-5p
- hsa-miR-455-3p
- hsa-miR-1273h-5p
- hsa-miR-3689b-3p
- hsa-miR-6779-5p
- hsa-miR-24-3p
- hsa-miR-1-3p
- hsa-miR-4478
- hsa-miR-450a-1-3p
- hsa-let-7i-5p
- hsa-miR-6785-5p
- hsa-miR-299-3p
- hsa-miR-3196
- hsa-miR-6840-3p
- hsa-miR-30c-1-3p
- hsa-miR-30b-3p
- hsa-miR-28-5p
- hsa-miR-302a-5p
- hsa-miR-4728-5p
- hsa-miR-6867-5p
- hsa-miR-603
- hsa-miR-129-5p
- hsa-miR-6739-3p
- hsa-miR-4273
- hsa-miR-190a-5p
- hsa-miR-3929
- hsa-miR-4711-3p
- hsa-miR-335-5p
- hsa-miR-6765-5p
- hsa-miR-297
- hsa-miR-6771-3p
- hsa-miR-3689a-3p
- hsa-miR-214-5p
- hsa-miR-199a-3p
- hsa-miR-6883-5p
- hsa-miR-6499-3p
- hsa-miR-485-5p
- hsa-miR-211-3p
- hsa-miR-6851-5p
- hsa-miR-3122
- hsa-miR-6884-5p
- hsa-miR-1277-5p
- hsa-miR-149-3p
- hsa-let-7e-5p
- hsa-miR-190a-3p
- hsa-miR-3065-5p
- hsa-miR-10a-3p
- hsa-miR-7847-3p
- hsa-miR-483-3p
- hsa-miR-7159-5p
- hsa-miR-4662a-3p
- hsa-miR-6811-3p
- hsa-miR-29a-3p
- hsa-miR-574-5p
- hsa-miR-4284

microRNA set: myotube cell development (GO:0014904)
